Neutrophil, Aorta
Mus musculus, CellMarker 2.0

Cell Ontology: CL:0000775
Papers: Single-cell analysis of salt-induced hypertensive mouse aortae reveals cellular heterogeneity and state changes. Experimental & molecular medicine 2021 (PMID 34862465)
Tissue: Aorta
Condition: normal

Marker genes (3):
- Mki67 (antigen identified by monoclonal antibody Ki 67): experiment (PMID 34862465)
- Birc5 (baculoviral IAP repeat-containing 5): experiment (PMID 34862465)
- Top2a (topoisomerase (DNA) II alpha): experiment (PMID 34862465)
